Organism: Homo sapiens
Source: Harmonizome dataset PFOCR Pathway Figure Associations 2023
Set type: pathway

Genes (16):
RICTOR, TSC2, PDK1, PI3, IGF1, FOXO1, PDE3B, PDK2, MTOR, CRK, TSC1, GRB2, GRB10, FOXO4, RHEB, BAD

Set: PMC1828071__F1a
Intracellular Signaling in Insulin-mediated Regulation of Drug Metabolizing Enzyme Gene and Protein Expression (Pathway Figure Optical Character Recognition, )
Study: PMC1828071
Link: https://pfocr.wikipathways.org/figures/PMC1828071__F1a.html
